Organism: Xenopus laevis
Source: Alliance of Genome Resources disease annotations
Evidence codes: IEA electronic annotation

Associated genes (2):
- znf292.S (zinc finger protein 292 S homeolog): implicated via orthology, IEA based on ZNF292 (Hsa)
- znf292.L (zinc finger protein 292 L homeolog): implicated via orthology, IEA based on ZNF292 (Hsa)

Disease: autosomal dominant intellectual developmental disorder 64
An autosomal dominant intellectual developmental disorder characterized by mildly to severely impaired intellectual development (ID) with speech delays that has material basis in heterozygous mutation in the ZNF292 gene on chromosome 6q14.
Identifier: DOID:0061037
Synonyms: autosomal dominant mental retardation 64; MRD64
Parent terms: is a autosomal dominant intellectual developmental disorder
